# sensitive to heat shock

Organism: Schizosaccharomyces pombe
Source: PomBase single-locus phenotype annotations

A cell phenotype in which cells show increased sensitivity to heat shock. Heat shock is a form of heat stress in which cells are briefly exposed to a very high temperature.

Genes whose perturbation gives this phenotype (17):
- med8 (RNA polymerase II mediator complex subunit Med8): sep15-598 (unknown, Not assayed or wild type, cell growth assay) PMID:10392445
- med18 (mediator complex subunit Med18): sep11-556 (unknown, Not assayed or wild type, cell growth assay) PMID:10392445
- hmt2 (sulfide-quinone oxidoreductase): hmt2-E396K (amino_acid_mutation, Not assayed or wild type, cell growth assay) PMID:10224084; hmt2delta (deletion, cell growth assay) PMID:10224084
- tcb1 (tricalbin, C2 domain protein (phospholipid binding) ER-plasma membrane tethering protein Tcb1): tcb1delta (deletion, microscopy) PMID:40629316
- wis1 (mitogen-activated protein kinase kinase Wis1): wis1delta (deletion, cell growth assay) PMID:8649397; wis1delta (deletion, cell growth assay) PMID:8557102
- med31 (mediator complex subunit Med31): sep10-412 (unknown, Not assayed or wild type, cell growth assay) PMID:10392445
- gsk3 (serine/threonine protein kinase Gsk3): gsk3delta (deletion, cell growth assay) PMID:8524294
- wos2 (p23 chaperone protein wos2): wos2delta (deletion, cell growth assay) PMID:10581266
- sty1 (mitogen-activated protein kinase Sty1): sty1delta (deletion, cell growth assay) PMID:32075773; sty1delta (deletion, cell growth assay) PMID:20075862; sty1delta (deletion, cell growth assay) PMID:8557102; 2 more
- hsp104 (heat shock protein Hsp104): hsp104delta (deletion, cell growth assay) PMID:19759825; hsp104delta (deletion, cell growth assay) PMID:33176152
- tcb3 (tricalbin): tcb3delta (deletion, microscopy) PMID:40629316
- cwf10 (GTPase Cwf10): cwf10-1 (amino_acid_mutation, Not assayed or wild type, cell growth assay) PMID:39747188
- tor1 (TORC2 serine/threonine protein kinase Tor1): tor1-AA (amino_acid_mutation, Not assayed or wild type, cell growth assay) PMID:34686329
- tps1 (alpha,alpha-trehalose-phosphate synthase (UDP-forming)): tps1delta (deletion, cell growth assay) PMID:9495778; tps1delta (deletion, cell growth assay) PMID:10223994; tps1delta (deletion, cell growth assay) PMID:9302019
- spt8 (SAGA complex subunit Spt8): sep9-307 (partial_nucleotide_deletion, Not assayed or wild type, cell growth assay) PMID:10392445
- fil1 (zf-GATA type transcription factor): fil1delta (deletion, cell growth assay) PMID:33313903
- ptc1 (serine/threonine protein phosphatase PP2C catalytic subunit Ptc1): ptc1delta (deletion, cell growth assay) PMID:8196617

Identifier: FYPO:0001408
Synonyms: decreased growth during cellular response to heat shock; decreased vegetative cell population growth during cellular response to heat shock; hypersensitive to heat shock; sensitive to heat shock during vegetative growth
Parent terms: is a decreased cell population growth at high temperature
